# Kidney_Yao05_50genes

Organism: Homo sapiens
Source: GeneSigDB
Tissue: Kidney
Study organism: Human
Platform: affy_HG-U95A
Source paper: PMID 15682440, Table21

Table 2. Top 50 genes highly over-expressed in clear-cell RCCs (n = 28) compared to normal kidneys (n = 9) and to chromopnobe RCCs (n = 3) *Fold change calculated using the mean of average difference values for the clear-cell RCC versus normal kidney (Cl/N) or chromophobe RCC (Cl/Ph).

Genes (38):
ANXA4 APOC1 C1QB C1S CCND1 CD99 COL1A2 COL4A1 CXCR4 DDIT4 DEGS1 DEPP1 FABP7 FN1 HLA-DMA HLA-DPB1 HLA-DQB1 HLA-F IGFBP3 IL32 INHBB LAPTM5 LGALS1 LILRB1 LPCAT1
NNMT PFKP PLIN2 RGS5 SLC39A14 TGFBI TGM2 TIMP1 TMSB10 TYROBP VEGFA VIM WHR1
